# STK11 Signaling in Pancreatic Neoplasms

Organism: Homo sapiens
Source: Enrichr library Elsevier Pathway Collection
Set type: genes taking part in a curated pathway
Resource: http://www.transgene.ru/disease-pathways/

Genes (12):
AKT1 ARID1A PDPK1 PTEN SMAD2 SMAD3 SMAD4 SMARCA4 SP1 STK11 STK11IP TP53
